SARS-cov2 upregulated genes
Homo sapiens, Enrichr library Enrichr Users Contributed Lists 2020

Set type: gene lists contributed by users
Resource: https://maayanlab.cloud/Enrichr

Genes (1673):
ALPL, SIAH2, TNFAIP8, PTPN2, DERL1, BCL2A1, PTPRZ1, FCGR1A, FAM133A, RPL22L1, BMP2, RBM4B, GMPR, GALNT14, LSM1, F8A1, MPZL2, CMYA5, GPX2, STAT2, CALCOCO2, OSBPL9, TOP2A, ADAM8, MLKL,
CTSC, TMEM62, CMIP, PPP1R11, TOR4A, TCEANC2, VAPA, PTS, TMEM217B, GRIP1, PPP2R3C, CTDNEP1, TNFSF10, EIF2AK1, ITGAX, IFNGR2, TLR1, LILRA6, GABRP, FGD4, PSMB2, NBN, MOV10, RASGEF1B, CASP1,
USP15, SAMD9L, SLC24A4, EMB, PRRG4, FOLR2, PSMB9, IRF5, SCN9A, GUF1, TERF2IP, ARL5B, YWHAB, NOMO1, MICB, SP140, SF1, YY1, NDUFA5, XRN1, COL6A4P1, RGL1, KIF14, NHLRC2, USP10,
CYSTM1, SRD5A3, MYD88, SERPINE2, KDM5C, PRR13, SPACDR, GNAI3, RIPK2, DSCC1, SLC25A21, LCMT2, FOSL2, VSIG1, ARL8A, EIF1B, AP3M1, SFR1, STAT4, SMIM14, SPRR2D, EXO1, CNTLN, LYN, RASSF10,
SNX10, SPG21, FAM222B, CALR, KPNA2, CC2D2A, CARD6, SPTLC2, TRIP6, ATP6V0E1, AP3B1, KCNK1, EIF1, AKIRIN2, TRPM8, OLR1, CNGB1, SHISA5, SEC22B, FAM111A, TMEM71, TMEM52B, NDUFB3, ECHDC1, LIN54,
PSG3, FAM133B, IRF9, NAGK, FAM181B, LCN2, DCST1, TMEM170B, HSH2D, CBX4, CDK12, HCAR3, MRPL18, GNAQ, CGB8, GALC, GPR84, SPI1, NKX3-1, NOMO2, IGFBP1, AAAS, BCL11A, PDGFRA, CSTB,
ADAMTSL5, CYP19A1, RRP15, FOXE1, CSNK2B, PARP8, DLX1, CCDC138, RRM2, TRAPPC1, CREG1, SGPP2, ZSWIM4, CXCR2, LIMK2, SLC30A3, CCZ1, CLDN1, GNAS, GMCL1, PAX9, DYNLL1, SLC25A52, SLC26A4, ATP6V0A4,
EVI2B, DRAM2, MTF1, ANAPC13, ARPC3, SNN, TMED10, TFEC, APLP2, PIK3AP1, ZBTB49, CSTF2, CAP1, NUDT4, ALG6, ZBP1, VWA7, PPIL1, ZNF732, CFL1, CLDND1, GOT2, SPRR2G, IL18RAP, CFAP263,
BBIP1, SMNDC1, MYADM, STOM, CCL3, SLC25A51, CXCL6, CNKSR1, FNDC3B, LY6E, DNMT3A, CA12, LILRA1, BTF3L4, EYA1, COL4A1, NIN, XRCC5, BCL6, ELF1, LINGO1, DOCK8, LILRB2, FANCA, PPP1R18,
UBE2B, HBA1, SLC25A5, IER5L, C1QTNF6, ADCY7, NUAK2, CIC, NAB1, CMC2, TMEM14EP, GNG5, TLE4, PPP6C, UBXN2B, IL17C, COX7B, ARRB2, PSMF1, ERN2, KHSRP, ERGIC2, TRIM8, DNAAF3, AIM2,
PTK2B, HECTD3, KRT81, APOBEC3D, CDCP1, HERC3, PAQR9, CCDC38, CDKN2D, MAP1LC3B2, EID2B, RAB21, ERI1, NDFIP1, B3GNT5, FBXO16, NMI, ARSB, PSTPIP2, RGS19, RAB25, TIRAP, CHTOP, ADAMTS3, NADK,
HAPLN3, AQP9, MLF1, SFTPA2, HOXC10, ATG3, GTF2B, NAALADL2, SPATA24, IGSF6, KLK9, CYP4F3, CCL18, IFITM3, ARPC5, GCNT3, TRMT1L, OCIAD1, MILR1, METTL9, PDZD11, ZKSCAN3, DHRS9, FZD3, TMBIM4,
ZNFX1, SOD2, NPL, ARHGEF16, GABRB3, LMNB1, FUCA1, NKX2-8, TIFA, FBN2, ANKRD49, PLD5, CSNK2A1, EYA3, RTN3, ELL3, SLCO1B1, CPNE3, CHRFAM7A, TBX20, PYGO1, SLCO1B3, ADA, DCLRE1A, RAB27A,
GBP5, SUCLG2, RUMY4, PAM16, TUSC3, MYT1, SPRYD4, IRF7, TMEM165, IFI44, HCLS1, ISG15, FCRLA, SLC48A1, HDDC2, CPNE4, GPR37L1, RPS6KA6, PSMG2, ZNF780A, FAM25A, PARP11, PTAFR, VDAC3, ELF4,
IRX3, DESI1, PATL1, CDKN2B, SP110, PCBP2, GSR, SIRPB1, FOLR3, G0S2, ZDHHC2, ZNF726, SRGN, NDUFA12, IFITM1, HCAR2, GTPBP2, NUMB, GNB1, ACTBL2, PAIP2, CNTN1, LRFN1, PSG1, WDR89,
CNOT4, TMEM229B, HNRNPCL2, SPATS2L, LPAR6, NUP62CL, DHX58, CACNG6, FCER1G, GRIN2D, RPS6KC1, NUP43, SOAT1, XAF1, JAK2, IFNL1, RHBDD1, PRKCD, LMBR1, CXCL5, SPAG16, LILRA4, SF3B4, STX12, GPR108,
ARF4, HGD, LGALS9, SNX16, ATP7B, BIN2, MRPL3, ACP6, TERF2, VCAN, POGK, TMSB10, KPRP, SUPT3H, PTPRN2, CKAP4, CCDC148, ESCO2, MNDA, ZNF488, AURKB, MID1, GRN, CGB5, SLAMF7,
SPOPL, OASL, SYT12, ETV6, ZNF718, CDKAL1, TRIM38, DNASE1, TCTN3, RUMY1, NFKBID, PNPT1, CERKL, PSG9, ACTN1, EPDR1, LRRC26, ARID3C, HS3ST3A1, SRBD1, RAB23, PLSCR1, SCN2A, DDX60, APOO,
CHRAC1, GDI1, COL5A1, NAA20, ADAM1A, CD53, ATP11B, PPME1, SAA1, SAMSN1, RBBP9, ACOT13, SYT13, PSENEN, TPBG, TMEM154, UBE2D2, PHF12, KCNJ15, BBS12, LANCL2, CPD, UBE2N, TLR6, PTEN,
PDE6D, ZDHHC13, CCL4, TIMM23B, MAPRE2, TSKU, GMCL2, SRXN1, ADM2, PAPOLA, ASF1A, STAT1, TTC9B, C2CD4B, ACRBP, GTPBP8, LPXN, NAMPT, COL20A1, SLC30A4, RNF24, PRPS2, GSPT2, PLAUR, IQUB,
PGBD2, SEMA4D, GRAMD1B, LAMP3, GCH1, MIER1, CYP2S1, PGBD1, MYL12A, PLA2G7, KYNU, KCMF1, ANXA3, SYN1, ENKUR, CYP4F2, CCL3L1, PRKACB, SORL1, MR1, SEMA4B, TMEM123, CCRL2, DIRAS2, SERPINB1,
CELSR1, RASGEF1C, C3AR1, TRIM25, GINS4, APLF, SKI, CYP7B1, GBP2, TG, ANKRD22, PKLR, FABP6, HECA, NFIX, SYAP1, STK17B, NFAT5, KMO, VASP, HELB, IFITM2, RBPMS, MCCC2, MARCKS,
CGB2, MICA, TCFL5, LARP1B, VSX1, ITGB3BP, NECAP1, PCBP1, CLEC4E, NME1, GNPDA2, TMEM258, PSG8, CTSS, MMP25, TNS4, NDUFAF4, DRC11, RPAP2, LAD1, YWHAE, RALGPS2, S100A8, KRT9, DENND2D,
LILRA2, ZNF880, SOD3, IGF2BP3, ATP7A, TIPRL, KDELR3, FLVCR2, RP2, U2AF2, COL1A1, SUSD3, SKA2, GALNT4, BCL2L13, FAM25G, MBOAT7, PDSS1, SFT2D1, LGALS3BP, GPBP1, PARP9, KIAA0825, APOBEC3H, WDR5B,
ARHGAP26, WSB1, ARL8B, RHOG, COQ2, CLEC7A, UBE3B, IFIT1, IDO1, SLC19A3, CTBS, MRPS10, TP53, CFLAR, IFIT3, FRK, CCNA1, SEZ6L2, KRT5, LYRM1, RNF10, NUDT12, SLC12A2, CHCHD4, AIMP1,
COMMD9, KPNB1, CAPZB, PCMT1, HNRNPD, GPATCH2, ALG2, GNS, CASP5, CTSE, CCDC59, KCND1, VDAC1, HOXC13, CD86, ZFAT, NSMAF, CYFIP1, CD68, TMEM14DP, CDCA7, OGFOD1, API5, SPRR2E, ATG4C,
GPSM3, FBXO6, BRAF, IFI44L, CACNG7, CDH2, TNFRSF21, F8A3, SPRR2B, BCL3, CYB5B, ZWINT, BCAP29, REPS2, RIN2, RNF167, GALNT7, PCSK9, SDHD, ZNF583, RCAN3, PRDM12, BID, SLC35D4, HSPA1A,
STAU2, EIF4G3, MGAM, UBA1, CXCL11, AMTN, CRISP3, PPP1R9B, SLCO1B7, IFNL3, MNT, SCARB2, MAX, L3HYPDH, CHURC1, DYNLRB1, GEMIN2, LY75, UBE2J1, IQGAP1, LCP1, EPS8L3, HCST, CDKL3, TXNL4B,
MXD1, HIGD2A, TMLHE, AK7, ST6GAL2, NQO1, CCL7, ACTR3, CEACAM7, SRR, CCNK, FCGR2A, TCF7L2, RUMY3, VPS72, PPDPF, CADM4, TNFAIP6, TET2, TMEM14C, FEM1C, OSBPL3, TIMM9, RNU11, DNAH7,
IGFL4, RTP4, STX17, PIGR, TBPL1, LPAR1, PCBD1, EFHD2, DIAPH2, JUND, SLC44A5, SAP18, FAM220BP, LHB, HMGN5, EIF3J, FCGR1BP, ATXN2L, FMR1, C2CD4A, SLC13A5, DAD1, SCLT1, ADAR, RHOA,
RBP4, OAS2, SPRR2F, PDCD2L, MRPL9, TPT1P8, ACSL1, DLX2, TBC1D10B, NMU, PAK2, IL33R, HES7, TMEM132A, FHL3, KDM6B, SLC2A6, GNG5B, LAMP2, PARP14, TMCO1, YOD1, PITX2, CERS6, ENTPD7,
SLC6A11, ATXN3, PIGV, LILRB1, CEACAM5, DHODH, PLEK, SEC61A2, NFE2L3, PDE4B, RFWD3, SYT16, PTP4A1, DTX3L, APBA3, CGB3, DMXL2, SERP1, HCAR1, GBP1, NTNG2, RHOH, IRS2, HDGF, TRIM16L,
ANKRD9, RAB5B, STEAP4, SIX5, CPNE8, GNB4, UBE2NL, MFF, TRIM16, IRAK3, PITX1, CMPK2, ADAM12, DHX40, HELZ2, CD69, B2M, NFKB1, EPGN, LYSMD2, AMN1, ELMO2, MCTS1, TOR1A, GPR155,
RWDD2B, SUMO2, CXCL17, CCL4L1, TRIM21, IL2RG, MCTP2, CDHR5, TRIM26, ERP44, WNT7B, OLA1, FAM185A, IL18BP, DYNLT1, CD38, SELL, BRCA2, PRDM8, TMED5, CCZ1B, NSF, LIPA, ZDHHC6, TLR2,
KIFC2, RAB8B, TPMT, PSG6, RSPO3, SIRPA, GTF2A2, PTPN6, ULBP3, RAB2B, BST1, RAB11B, IFT46, CRYAB, TMEM60, ZNRF2, MYOM3, SP100, PDPN, FBXL5, AGFG1, CNDP2, COL6A4P2, CHST11, ASPHD2,
ORC3, MIR429, RPA3, NDUFB4, SLX4, IRF2, ZNF250, MAPRE1, LGR4, AMDHD1, ADIPOR1, TMEM97, F5, FADS1, GABARAPL2, COPG1, ZC3HAV1, EFCAB14, DCUN1D3, ACOT9, SLC9A2, SYT5, FGL1, TNFSF14, PSG4,
SP2, RPS13, CDX2, ZNF277, AKR1B10, DYSF, NOXRED1, IVNS1ABP, CACNA1A, QPCTL, UBE2W, SH3GLB1, MAP1LC3B, CASP4, LRRIQ3, IFIT2, MAP3K5, ZNF117, SPCS1, DBNDD1, IL1A, VKORC1L1, ARHGAP42, SPATA13, FAM43B,
CTF1, BLOC1S1, SEC31A, PADI2, TROAP, RILPL1, SCAF11, GSK3A, HELLS, AP1S2, PGS1, ATP6AP2, ZFP36L1, CPA5, CD274, POPDC3, LRFN3, CHCHD7, PHF11, DZIP1L, XYLB, CMTM2, VPS29, HCCS, FASN,
FAM177A1, PPFIA4, ATXN10, DIMT1, RABGAP1L, ZBTB26, VMP1, SGPL1, C1QL4, PPA1, CSNK2A3, CLCA3P, S100A11, ARPP19, RFX1, TMEM171, PSMA4, CFP, ANXA2R, GPNMB, IL1B, LILRB5, CCNB1, MYL12B, PAICS,
SCYL3, TOMM20L, ZNF22, CASKIN1, TINCR, GPRIN1, CLEC4A, TREM1, RAB8A, ALDH3A1, ANP32A, ABHD16A, TM4SF20, RGS4, ATP6V1B2, TSLIG1, STEAP1, ZKSCAN4, ANKS4B, NEXN, TLN1, MDH1B, APOBEC3B, DOK3, AP3S1,
RBM22, PDGFRL, SLC25A37, USB1, SLC12A6, EFNA2, OAS3, SPATA18, ARHGAP9, PELI1, BRWD3, NLN, TAOK3, FTO, APEX1, NPC2, CAPZA1, ALDH3B2, RYBP, APOBEC3G, CEACAM1, HERC6, PNRC1, TNIP3, MAN1C1,
C1GALT1, LITAF, YIPF6, SAA2, NFIL3, LRRK2, SEMA4A, RBMX, VPS45, SMAP2, CIRSR, FAM220A, GPR141, F2, GLIPR1, CD74, TPM4, WBP1, PPP2R2C, ABRACL, RNF149, HIGD2B, CPPED1, SERPINB9, ATP12A,
SHOC2, UCP2, HESX1, PFN1, SIRPG, LIN52, TPP1, STX11, RWDD4, CENPN, COL9A2, ADAMTS13, MND1, FAM81A, AZIN1, HNRNPCL1, SEMA3A, EBAG9, RELL1, ZDHHC22, RALB, TRIM68, ACP1, DLL3, HMX1,
CHUK, STAM2, ATP1B1, CNPPD1, UNC93B1, SPRR1B, DNM1, PSMD11, UBE2E1, GOLM1, DAPP1, HNF4G, PCDHA11, UCHL1, UNC5D, RBKS, PLEKHF2, ACTB, TMEM126B, KIAA0319L, IFNL2, HSBP1, SIX1, RAB6C, CACNA2D1,
ARX, TMX2, TMEM167A, CACNA1E, PIM2, LY6G5C, DGUOK, QPCT, AMER1, MUC5B, KHDRBS1, TEX19, TOR1AIP2, FLOT1, EIF2S3, WDFY3, SERPINB8, MMADHC, GK5, VHL, QTMAN, CISD2, CYP24A1, FPR1, TMEM209,
FTH1, GATA6, PIGP, GOLPH3L, TMEM92, ATF7IP2, COX6B1, CAMK1G, SECTM1, GPR135, PDE11A, CCR1, TLR4, MROH8, R3HDM4, SLC18B1, G6PC3, SMC1B, ATN1, NCF4, OTX1, PRSS16, PPP2R2A, SLC22A15, SOCS1,
PAK1, MSX2, TSLIG3B, ALG8, SERF2, TIMP1, MTHFD1, RAP2C, PML, TPRKB, MMAA, KRT33A, ZFP64, ME2, SCARA3, SUPT4H1, TRMT10A, SYNGAP1, ATP6V0C, PCDHGB5, NCF2, CNN2, COL5A2, UBE2D3, SNX2,
RECQL4, FAM8A1, EPSTI1, MSMO1, AGMO, VTI1A, ARPC2, GRINA, ATP6V1C1, POGLUT1, UNC13A, PPP2CA, PAPPA, KLK10, RAD18, CHGA, KCTD21, ZMYM4, OTOF, TOR1B, SERPINA1, PLOD3, GMPR2, TRIM14, FKBP14,
HSPA1B, RAB33B, MED6, PSG7, UBE2L6, DOCK5, GTPBP1, PDX1, RLIM, CHST15, CNOT7, HBA2, EIF2AK2, SLC25A28, SNX3, GPR180, MED18, BLZF1, ZPLD1, NHLH1, ASAH1, HS3ST3B1, FGR, MIA3, CCL2,
INA, SLC35F3, PDLIM1, NOP10, MX2, E2F8, AMN, ZNF354A, IRF2BP1, RAB6A, NXT2, TRIM67, STAT3, EIF4E3, CYP2J2, FSCN1, PCGF5, COL2A1, ABCC3, ARID3A, TMEM50A, STRN4, IL13RA1, SP140L, TDRD7,
ZNF708, CEP19, FYTTD1, APOBR, CEACAM6, AKR1B15, CGB7, TMX1, DMBT1, ANKIB1, GBP3, APOBEC3F, DCAF10, IL12RB2, RABL3, FKBP1C, POLR2K, SSTR5, RDM1, KDSR, OAS1, PAQR5, LY96, APBB1IP, NINJ1,
SLC28A3, NUTF2, RNF13, IL1RN, EFCAB10, LMO2, LMO1, CDA, RBM47, TXNDC12, SMCHD1, SLC9A8, SLC16A1, DNAAF1, SAT1, TFE3, RAC2, HAVCR1, TMEM217, IL11, MOB1A, CDH17, CLCN2, NKX1-2, CD55,
PDLIM5, GMFG, ADRB2, WAS, NCOA7, FBXO39, MAGOHB, CHEK1, LAMTOR3, SH3BGRL3, HNRNPUL1, ELOVL2, TGFBI, LY75-CD302, VPS35, PTMS, KLHDC7B, STK4, ALDH1A1, IGFL2, LSM3, VAX1, PLAC8, CDADC1, RAB5A,
YPEL3, KLHL12, CYP4F11, TP73, TNFSF13B, KCNH7, EDARADD, STAU1, CDS1, TTC39B, USP25, KCNE1, IFI30, F8A2, MX1, ESPNL, PHF20L1, SLFN5, GPR160, EHBP1, MED19, HYAL4, FAR2, L1CAM, GGH,
ZNF703, PPHLN1, RPH3A, TFAP2A, SHKBP1, TWIST2, CREM, RUFY2, MNS1, CANX, NME5, COQ5, RNF19B, EMC7, SLC39A6, SKP1, IFIT1B, ZBED3, CHI3L1, TMX4, WTAP, IGF2BP1, CPLX2, IFITM10, KLHL9,
BUB3, PSMA6, IL1R2, TIMM23, PARP12, RBM43, N4BP1, ULBP2, IVL, NDUFB5, LILRA3, SLC39A8, AGK, HINT3, CXCL16, FKBP1A, NUP35, PNLDC1, SLC9B2, TMEM59, KDELR1, LYPD1, GABARAP, UGT1A1, FRS2,
COPA, LST1, TESK1, CKLF, ZMAT2, RNF213, TDP2, ABHD13, TEX15, LGALS9B, COPZ1, MAP2K6, MLF2, IDH3A, MED11, DAZAP2, VCPIP1, PIGC, PLP2, FAM25C, CYP4F12, KLK8, VAV3, SNRNP27, NT5C2,
CNIH4, S100A9, MBTPS2, SLC44A1, ASPRV1, RAB7A, RUMY2, POF1B, CLDN2, SLC25A17, CBX3, NAPA, TOMM5, RAB6D, DPY30, SF3A2, SULT1B1, PEX11B, ERH, GDF15, DNAH14, OSGIN2, SFTPA1, CDKN2A, PLXNC1,
IL20RA, GOLGA7, SMG7, SLC8A1, RIBC1, KCNJ2, SEC14L4, CYP51A1, SRRM3, ZNF728, SLC22A13, FAM171A2, ABCC2, AZI2, CXCL10, VANGL1, C5AR1, TRPA1, IFIH1, DMKN, ARF3, NEDD1, RAB10, CD24, RNF115,
LGALS9C, PI4K2B, SPAG1, DUSP13B, RGS18, JAK3, BEST1, FOXA1, MSL3, MAP3K13, CCL4L2, UBE2F, PGD, BBS1, CYBB, ZNF490, PSME3, SOX9, PPM1K, CDR1, TMEM14B, RBMS1, CLNS1A, GABRA5, CDCA2,
HNRNPC, CEPT1, SDCBP, RICTOR, TTPA, GCA, PPP1R3D, ACVR1C, POP4, EIF2S3B, TAF12, ARHGAP23, ZNF716, TSEN34, RNF144B, UPK2, ATP1A3, TMEM69, PROB1, IQCK, PLEKHA2, EPM2AIP1, ZBTB33, CDK4, ZNF90,
CHMP5, LDHA, FIZ1, NOMO3, TRIM15, MPP1, POLB, PLTP, SPDEF, ZC3H12A, G6PD, SFMBT1, CHD1, PLBD1, C1S, STK24, RCBTB2, ATP6V1G1, IGFL3, CHRNA7, TNFRSF11B, S1PR5, VPS9D1, ASB7, HPSE,
ABI1, EMP3, BRIX1, SMAP1, PYGL, STX19, MRPS33, ALPK1, CRCT1, NCSTN, UCHL3, PAN3, TGFB1, TFG, RSAD2, PSEN1, COL4A4, HNRNPCL4, MCOLN2, AKR1B1, MPV17, TMEM138, CD4, PTPRJ, ZNF595,
IL18, TMT1B, VPS52, ABCB11, SNHG16, WIPF1, EPHA7, CCPG1, KREMEN2, TM9SF3, MKI67, SLC17A3, MRPL30, EPN1, FOXRED2, CHAC1, MBD2, RTN4, CDC42, RBM11, GYG1, BASP1, ZNF397, CCL3L3, WARS2,
AP5B1, PYHIN1, FAS, CSTA, GNG2, ACE2, PSMD5, KCNV1, TAGAP, DNAJC16, ADAT1, HLA-DQB2, CCDC71L, KLHDC8A, HSPB6, CD164, CD47, SDC4, ZNF142, YWHAZ, HSD17B11, CLDN7, POLR3F, ITGAM, ANP32CP,
CGB1, POC1B-GALNT4, GLRX, MIPOL1, PACS1, PILRB, CEP112, MTHFD2L, FFAR2, ULBP1, SAXO6, UBE2A, CCDC43, ZNF385A, VSIG10L, SFXN1, EXOSC3, NCAPG, EMC4, YIPF5, STARD5, ARHGDIB, ZMPSTE24, MRPS14, WFDC2,
LEMD1, PSAT1, APOL6, DDAH1, HOXA11, HLA-DQB1, VIL1, BCL2L14, ALOX5AP, SSR1, CDHR4, RABIF, SPRR2A, TNF, ZMYND12, ZNF655, TPT1, STEAP1B, COG6, RNASEL, YIPF1, PIP, MDK
